cellular_component (part 1 of 2)
Candida parapsilosis CDC317, Gene Ontology annotations

A location, relative to cellular compartments and structures, occupied by a macromolecular machine. There are three types of cellular components described in the gene ontology: (1) the cellular anatomical entity where a gene product carries out a molecular function (e.g., plasma membrane, cytoskeleton) or membrane-enclosed compartments (e.g., mitochondrion); (2) virion components, where viral proteins act, and (3) the stable macromolecular complexes of which gene product are parts (e.g., the clathrin complex).

Identifier: GO:0005575
Synonyms: cell or subcellular entity; cellular component
Child terms with annotated genes: protein-containing complex (358); cellular anatomical structure (1384)
Aspect: cellular component
Further genes annotated only to more specific terms: 1444
Evidence codes: ND no data

Genes annotated directly: is active in, ND (4506):
SHE3, CPAR2_501600, DSE1, PLD1, CPAR2_805190, RPC53, CPAR2_104860, LSC2, CPAR2_110030, SET3, CPAR2_203600, CPAR2_105830, CPAR2_601950, CPAR2_806360, RBR1, BTA1, ASF1, DAP1, CPAR2_602840, CPAR2_502820, CPAR2_204430, KIC1, MSC7, VMA8, RIO2,
CPAR2_701680, CPAR2_204440, DIT2, SPO22, CPAR2_500940, tG(UCC)2, AMO2, SCR2, DJP1, MSS11, CPAR2_603320, CPAR2_203970, CPAR2_806470, CPAR2_602660, SSY5, PHR3, CPAR2_806160, CPAR2_503270, CPAR2_213930, CPAR2_802350, CPAR2_200050, CPAR2_301910, CPAR2_603540, CPAR2_212140, SLS1,
CPAR2_702020, CPAR2_106510, CPAR2_401460, GLN1, CPAR2_207620, RPO26, CPAR2_200040, CPAR2_200400, ARO3, CPAR2_603250, CPAR2_303700, AYR2, CPAR2_803020, CPAR2_807320, CPAR2_210310, VPS28, NDT80, CPAR2_206190, DED81, CPAR2_700840, GCN4, NUP159, CPAR2_805700, CPAR2_205340, CPAR2_808310,
tA(UGC)3mt, UBC15, CPAR2_601140, CPAR2_805400, CPAR2_303870, CPAR2_205510, CPAR2_107410, CPAR2_407930, CPAR2_102210, CPAR2_401530, CPAR2_201960, CPAR2_801380, CPAR2_106520, CPAR2_703560, SUR2, LMO1, SRP101, MNN1, CPAR2_704000, CPAR2_600890, CPAR2_402060, CPAR2_804580, CPAR2_407390, CPAR2_210060, CPAR2_302440,
CPAR2_301070, CPAR2_602150, CPAR2_400440, CPAR2_209750, DHH1, UGA1, TIM9, SOK1, DPB4, CPAR2_702470, CPAR2_109510, CPAR2_806180, CPAR2_207270, CPAR2_405700, CPAR2_206420, CPAR2_200680, CPAR2_213400, RAD9, CPAR2_400870, FZO1, CPAR2_808090, CPAR2_208420, CPAR2_107290, CPAR2_206840, CAK1,
POP4, CPAR2_208140, CYP1, MRF1, OYE32, SER1, ECM17, CPAR2_600900, CPAR2_300170, CPAR2_501500, CPAR2_601380, CPAR2_402520, SADH, CPAR2_703040, CPAR2_203340, PTC1, CPAR2_803500, CPAR2_807660, CPAR2_400450, CPAR2_601170, LHS1, CPAR2_206310, CPAR2_212310, CPAR2_400480, PGA52,
CPAR2_403320, CPAR2_304100, CPAR2_302690, PUT2, CPAR2_105260, CPAR2_603380, CPAR2_806730, CPAR2_701190, CPAR2_202170, CPAR2_102460, CPAR2_603260, CPAR2_104080, CPAR2_800180, tL(UAA)3mt, ECM14, CPAR2_403660, PHO13, CPAR2_201460, CPAR2_203640, GAT1, CPAR2_204040, PES1, RPP2A, AAC1, IPT1,
CPAR2_202610, CMK2, HOS3, SAC3, ASE1, ALG8, CPAR2_301680, CPAR2_300180, MSH2, LYS9, CHT1, CPAR2_603270, CPAR2_213020, CPAR2_301470, CPAR2_100990, FGR44, WOR4, CPAR2_801980, CPAR2_503800, CPAR2_104200, NGT1, CPAR2_803040, tN(GUU)4mt, CPAR2_205870, VPS41,
CPAR2_503790, SER33, CPAR2_701050, CPAR2_501300, ALI1, SSN8, CPAR2_201700, ASR3, CPAR2_700860, CPAR2_209510, VPS13, CPAR2_210530, CPAR2_102970, CPAR2_303440, INN1, CPAR2_211030, CPAR2_601480, CPAR2_302820, ITS2, ADH4, CPAR2_211660, CPAR2_808900, CPAR2_402500, CPAR2_701910, PGA25,
SPC3, CPAR2_101950, CCC1, PGA62, CPAR2_807360, CPAR2_802200, CPAR2_603520, GCV1, GLN3, CPAR2_209920, SPO1, CPAR2_806340, RVB2, SLK19, CPAR2_207390, HMX1, PEX14, DCP2, CPAR2_406020, CPAR2_300330, RPF2, CPAR2_101540, CPAR2_101500, ARG8, CPAR2_103180,
CPAR2_806590, CPAR2_205520, HNT1, CPAR2_104150, CPAR2_207780, CPAR2_702540, NAT2, CPAR2_202870, tF(GAA)4mt, VRG4, CPAR2_404040, RRD1, CPAR2_400390, GLO1, CPAR2_210720, CPAR2_400590, CPAR2_109100, CPAR2_203020, CPAR2_804630, CPAR2_205200, CPAR2_400250, MIA40, CPAR2_808850, CPAR2_108970, ACP1,
CPAR2_200630, CPAR2_806040, ARC1, TEF2, CPAR2_209100, CPAR2_808590, SNU114, CPAR2_701090, CPAR2_100400, CPAR2_500280, CPAR2_802310, CPAR2_808360, CPAR2_210810, CPAR2_401490, CPAR2_500240, CPAR2_601840, CPAR2_406140, CPAR2_100430, CPAR2_100770, CPAR2_600160, CPAR2_800950, CPAR2_502510, SRB1, RPF1, CPAR2_703720,
CIS2, CPAR2_302540, CPAR2_502870, CPAR2_102000, CPAR2_100880, CPAR2_804230, CPAR2_406000, CPAR2_204870, CPAR2_212930, PRP39, ETR1, CPAR2_108900, CPAR2_801830, ARF2, CPAR2_502860, CPAR2_303690, CPAR2_407050, CPAR2_500300, CPAR2_802390, tE(UUC)5mt, CPAR2_808160, SPS20, CPAR2_807960, HPC2, CSO99,
CPAR2_501080, DAL81, CPAR2_106730, CPAR2_100970, CPAR2_401990, CDC20, SNL1, CPAR2_108830, CPAR2_503750, CCN1, CPAR2_301850, YCP4, CPAR2_808350, NOP4, CPAR2_806480, SWD3, HEM3, CPAR2_201330, CPAR2_300160, PEX4, GNA1, CPAR2_105630, SIZ1, DAC1, tG(GCC)1,
CPAR2_404860, CPAR2_802870, CPAR2_601280, CPAR2_301350, RPP1A, MRPL3, GDA1, CPAR2_502100, CPAR2_700460, UTP5, BUD7, CPAR2_109270, FRP2, CPAR2_211260, SSF1, CPAR2_110420, YSA1, CPAR2_107740, CPAR2_202070, CPAR2_804330, CPAR2_807830, CPAR2_406960, YBP1, CPAR2_405370, BEM3,
CPAR2_602730, TIM13, CPAR2_404620, CPAR2_801070, CPAR2_302830, DAO2, CPAR2_208750, ARV1, MNN24, CPAR2_500340, CPAR2_500910, MSH6, CPAR2_106600, CPAR2_702770, CPAR2_403270, FLO8, HPT1, CPAR2_214150, CPAR2_802710, GLX3, PHO86, CPAR2_201520, CPAR2_106110, CPAR2_600980, CPAR2_803190,
CPAR2_804270, SVF1, CPAR2_303290, GAD1, CPAR2_211220, CPAR2_210700, ATG15, CPAR2_200430, CPAR2_107600, CHT3, CPAR2_301430, DLH1, CPAR2_203510, CPAR2_406060, CPAR2_104160, CPAR2_601960, CPAR2_403580, CPAR2_109080, CPAR2_701500, TPS1, CPAR2_403380, FPG1, KCS1, CPAR2_202540, SLD1,
MET15, CPAR2_203820, CPAR2_808440, CPAR2_401100, FCA1, CPAR2_402300, CPAR2_804880, CPAR2_102920, CBR1, CPAR2_103800, CPAR2_105140, KTI11, CPAR2_301300, FRE10, ALG11, CPAR2_600660, CPAR2_101640, CPAR2_200270, CPAR2_802640, CPAR2_201380, CPAR2_808320, CPAR2_201650, CPAR2_802510, CPAR2_211640, CPAR2_200170,
SGS1, CPAR2_703760, CPAR2_501630, CPAR2_300620, MAK32, CEK2, CPAR2_208310, CPAR2_405380, CPAR2_803260, ATX1, CPAR2_108860, JAB1, CPAR2_802340, SGA1, CPAR2_504140, CPAR2_201590, CPAR2_207750, PEX2, CPAR2_402290, CPAR2_102350, CPAR2_600930, CPAR2_202560, RRP8, CPAR2_807890, ERG5,
CPAR2_106920, OPY2, CPAR2_209640, CPAR2_801500, CPAR2_704100, CPAR2_300610, CPAR2_204660, CPAR2_103820, CPAR2_107140, CPAR2_600350, CapafMp11, CPAR2_400950, CPAR2_602690, COX13, CPAR2_108450, CPAR2_300680, JIP5, CPAR2_807430, CPAR2_213010, PIKA, CPAR2_209190, CPAR2_805910, CPAR2_805340, CPAR2_600620, CPAR2_503870,
CPAR2_300020, IFH1, ZSF1, CHS7, CPAR2_804070, CPAR2_208960, tV(CAC)1, CPR-C1, CPAR2_100850.1, CPAR2_105810, CPAR2_302970, CPAR2_103850, CPAR2_103960, MET10, UTP18, CPAR2_805080, CPAR2_503560, CPAR2_407210, GCN2, CPAR2_803340, TUF1, GAL7, CPAR2_601910, CHR1, NOP8,
CPAR2_207340, CPAR2_602380, DPS1-1, CPAR2_301370, CPAR2_600420, CPAR2_208410, CPAR2_702860, tY(GUA)3, CPAR2_100630, CPAR2_300800, CPAR2_212630, SPB1, CPAR2_603030, CPAR2_209330, CPAR2_700540, GAL102, CPAR2_108550, CPAR2_302070, CPAR2_502490, CEF1, CPAR2_502620, CPAR2_808030, CPAR2_204460, CPAR2_502850, CPAR2_103330,
NPL3, CPAR2_702940, tK(UUU)1, GYP5, CPAR2_602390, CPAR2_103320, ARH2, CDH1, CPAR2_406840, CPAR2_102770, CPAR2_402250, CPAR2_406830, CPAR2_808680, CPAR2_204480, CPAR2_601750, MNN2, SPP1, CPAR2_201820, CPAR2_804670, CPAR2_200930, CPAR2_212960, DCW1, CPAR2_102640, CPAR2_502310, CPAR2_101040,
AOX2, CPAR2_601780, CPAR2_300510, CPAR2_103630, CPAR2_401280, CPAR2_105540, CPAR2_405610, CPAR2_203780, TRP5, CPAR2_404060, CPAR2_802170, PEX3, STE18, CPAR2_502540, CPAR2_207760, CPAR2_405720, CPAR2_303420, CPAR2_208810, CPAR2_406130, CDC27, VPS8, CPA2, CPAR2_213990, STB3, CPAR2_501260,
NUO1, NIT3, CPAR2_601850, FKH2, YME1, CPAR2_209940, FAV2, CPAR2_209000, DIE2, CPAR2_100750, CPAR2_204210, CPAR2_209960, ATP16, PSD2, CPAR2_400360, RTT109, PHO81, CPAR2_201090, GVP36, CPAR2_800690, CPAR2_808880, CPAR2_300110, CPAR2_302340, CPAR2_203670, CPAR2_101650,
CPAR2_214080, CPAR2_109880, CPAR2_404470, CPAR2_801020, nad2, CLG1, CPAR2_602420, CPAR2_208560, CPAR2_402120, CPAR2_800160, TAF4, CPAR2_602860, CPAR2_200860, CPAR2_208840, CPAR2_301330, tL(UAA)1, CPAR2_100410, CCT3, CPAR2_100180, CIT1, CPAR2_400380, CPAR2_211430, RIC1, CPAR2_206120, CPAR2_602250,
CPAR2_107330, CPAR2_200960, tV(AAC)1, CPAR2_803140, HAP5, CPAR2_100900.1, CPAR2_200540, CPAR2_404550, CPAR2_502010, CPAR2_212640, ADO1, CPAR2_600870, CPAR2_205820, tS(CAG)1, DCC1, CPAR2_201040, CPAR2_804910, CPAR2_407760, CPAR2_800560, BIG1, ZCF35, HBR3, CPAR2_501840, CPAR2_209840, CPAR2_204220,
CPAR2_200890, REX3, CPAR2_805810, CPAR2_805360, MEF2, CPR6, CPAR2_107530, CPAR2_201140, ARP1, CPAR2_803430, SAH1, HRK1, YAK1, CPAR2_808290, CPAR2_407230, KIP3, CPAR2_406190, CPAR2_405270, CPAR2_207350, CPAR2_402470, POT1, FMT1, CPAR2_206370, ERF1, CPAR2_808520,
CPAR2_806970, SSN6, ITS1, ARG81, CPAR2_702710, LYS2, CPAR2_407650, SMI1B, tQ(UUG)1, CPAR2_303040, CPAR2_802220, CPAR2_207110, CPAR2_109400, CPAR2_205810, UBR1, RPL30, PAN6, ACC1, DIM1, SEN2, DDR48, RPL7, GLT1, CPAR2_500350, CPAR2_404880,
CPAR2_406200, CDC46, CPAR2_603020, CPAR2_207160, RPS25B, CPAR2_803830, CPAR2_407850, CPAR2_403990, CPAR2_101970, DPP3, CPAR2_600310, CPAR2_800550, CPAR2_302180, CPAR2_407370, CPAR2_108300, MAM33, RPS10, SPL1, GAC1, ANT1, CPAR2_503590, CPAR2_104510, CPAR2_600400, CPAR2_205490, CPAR2_703440,
CPAR2_403970, ULP1, CPAR2_503640, tI(AAU)3, FGR15, ELF1, CPAR2_212120, CPAR2_702570, CMK1, KRR1, YKU80, tI(AAU)4, CPAR2_704140, CPAR2_200990, RAD18, DFG16, CPAR2_302790, CPAR2_104250, CPAR2_801490, CPAR2_101780, SIW14, MRPL40, CPAR2_211190, GPH1, CPAR2_107760,
CPAR2_100720, DOT1, CNS1, UTP9, CPAR2_106360, AXL1, HCM1, CPAR2_602830, AGE3, TIM22, FAD3, CPAR2_501370, CPAR2_109200, CPAR2_203540, CPAR2_703520, TIM21, CPAR2_400500, CHS4, HMO1, CPAR2_808940, CPAR2_206150, MRT4, REI1, CPAR2_301950, CPAR2_805210,
CPAR2_700410, SCR3, RSM22, PMI1, CPAR2_302090, CPAR2_302950, CPAR2_103530, CPAR2_201980, CPAR2_303000, CPAR2_105330, CPAR2_203280, CPAR2_803250, CPAR2_107690, CPAR2_303240, CPAR2_807590, CPAR2_407910, CPAR2_601440, CPAR2_300570, tR(CCU)1, CPAR2_105580, CPAR2_500640, CPAR2_108650, IMP4, CPAR2_802500, CPAR2_201010,
tQ(UUG)2, CPAR2_203580, CPAR2_703530, CPAR2_206350, CPAR2_801840, CPAR2_805010, tT(AGU)2, CPAR2_503700, SEF1, tE(UUC)2, CPAR2_806870, CPAR2_109780, CPAR2_106260, CPAR2_405740, CPAR2_211150, PRO2, KGD1, PGA22, nad4L, CPAR2_201470, tK(CUU)1, CPAR2_211960, VAC7, CPAR2_105150, CPAR2_200710,
CPAR2_205420, CPAR2_101310, APR1, PDB1, CPAR2_205100, CPAR2_300030, CPAR2_213560, LYS144, tR(ACG)1, CPAR2_101170, CPAR2_207100, TPO3, CPAR2_804020, CPAR2_109160, CPAR2_503820, CPAR2_603130, CPAR2_400260, IDH1, CPAR2_108800, CSA2, CPAR2_201370, CPAR2_405050, CPAR2_206560, CPAR2_400530, CPAR2_800870,
TPT1, TRP4, CPAR2_701130, CPAR2_406720, CPAR2_200320, CPAR2_209420, LAB5, CPAR2_203900, CPAR2_207550, CPAR2_501950, CPAR2_403860, MRPL36, ARL3, BRF1, ADE2, CPAR2_401070, SCT2, CPAR2_801170, MSB2, RAT1, CPAR2_803390, FAS1, CPAR2_202790, CPAR2_301450, CPAR2_703840,
CPAR2_603450, RFG1, CPAR2_603200, TIM12, CPAR2_400760, CPAR2_209150, CPAR2_805830, CPAR2_602350, CPAR2_302250, ADE8, CPAR2_701420, tA(UGC)1, CPAR2_805420, KEL1, LSC1, CPAR2_703060, CPAR2_404970, CPAR2_108915, CTA9, CPAR2_805430, CPAR2_401020, OCA1, CPAR2_402640, tR(CCG)1, CPAR2_304120,
CPAR2_404690, GCD2, SEC15, CCT8, CPAR2_303490, CPAR2_201160, CPAR2_210390, IRS4, CPAR2_301700, CPAR2_402320, MLS1, ACE2, QDR1, CPAR2_212520, CPAR2_102570, CPAR2_107520, CPAR2_212580, PUS7, CPAR2_401400, CPAR2_107430, CPAR2_701280, CPAR2_206330, CPAR2_601010, PEX12, CPAR2_805950,
CPAR2_401890, PHO15, CPAR2_407140, CPAR2_405180, ATP17, DIP2, STP2, CPAR2_502330, CPAR2_205300, LEU2, SKO1, CPAR2_406220, VPS35, CPAR2_703870, CRD2, CPAR2_301830, GUA1, CPAR2_205370, HEX3, ECI1, OPT7, CPAR2_702520, VPS33, PNP1, CPAR2_401750,
CPAR2_303190, ATS1, CPAR2_205090, CPAR2_407240, CPAR2_104300, INO2, CPAR2_504000, FAV3, HEM2, CPAR2_806920, CPAR2_102290, CPAR2_211360, CPAR2_503760, CPAR2_804280, CPAR2_301530, PDI1, CPAR2_203700, CPAR2_803590, NOG1, CPAR2_402490, VPS36, CPAR2_403940, EFH1, CPAR2_502770, CPAR2_206620,
tI(GAU)1mt, CPAR2_205770, atp8, CAP4, CPAR2_503020, CDC73, CPAR2_804140, STD1, CAM1-1, TERT, CPAR2_207830, CPAR2_302940, CPAR2_205310, ARG11, ALS1, CPAR2_703590, POR1, CPAR2_702780, CPAR2_406490, ZCF9, MET13, tV(AAC)3, CPAR2_300530, YMC1, CKS1,
CPAR2_503010, CPAR2_403310, SUA71, SFL1, CPAR2_206170, CPAR2_110320, CPAR2_400640, MTO1, CPAR2_701960, CPAR2_104320, CPAR2_800350, CPAR2_804100, CPAR2_803370, CPAR2_302490, CPAR2_302050, CPAR2_602520, CPAR2_213720, CPAR2_804040, CPAR2_205650, CPAR2_700040, MNT4, CPAR2_800520, CPAR2_300630, CPAR2_802270, DED1,
CPAR2_405000, CPAR2_212410, CPAR2_209590, CPAR2_702070, MTR2, CPAR2_203440, YTM1, CPAR2_205760, CPAR2_806780, CPAR2_407710, DCG1, RMS1, CPAR2_503330, CPAR2_403560, SEO1, CPAR2_406560, ADE17, CPAR2_704150, FESUR1, YHM2, HYR3, CPAR2_701930, CPAR2_806850, CPAR2_602610, PGA34,
GRS1, AHA1, TOM6, CPAR2_804590, CPAR2_502910, CPAR2_407200.1, UBP6, CPAR2_807970, CPAR2_603680, CPAR2_212340, CPAR2_104140, RPN6, FAL1, CPAR2_406530, CPAR2_102670, tM(CAU)3, CPAR2_204720, CPAR2_203320, CPAR2_110050, FAD1, SAP7, CPAR2_101900, CPAR2_501070, CPAR2_207030, CPAR2_303970,
MAF1, CPAR2_703250, CPAR2_401780, TIM44, CPAR2_407660, RRN11, CPAR2_210110, CPAR2_401950, CPAR2_204050, NBP2, CPAR2_704080, CPAR2_107650, tT(AGU)3, RAV2, CPAR2_203840, CPAR2_101160, CPAR2_109650, CPAR2_205850, HST7, UGA3, MFG1, SPT10, SLM2, GIN1, CPAR2_602960,
CPAR2_600330, CPAR2_809060, CPAR2_404280, CPAR2_201260, CPAR2_800670, VPS1, CUE5, CPAR2_203400, UGA11, CPAR2_702630, MCI4, NPR1, FGR29, SAL6, CPAR2_203740, SNZ1, tA(AGC)2, HSL1, CPAR2_500820, HPD1, tM(CAU)1, CPAR2_700690, CAR1, ERG251, CPAR2_404490,
CPAR2_600280, CPAR2_805020, tR(UCU)3, CPAR2_800820, CPAR2_208850, CPAR2_211230, HIS7, tP(UGG)1, GCV2, CPAR2_601740, tR(UCU)4mt, INO4, VTC4, CPAR2_808890, CPAR2_403330, CPAR2_701890, CYB5, tN(GUU)1, NHP2, CPAR2_300700, CPAR2_304140, CPAR2_105820, CPAR2_109230, PEX22, CPAR2_201300,
CPAR2_501860, SEC5, CPAR2_403500, CBF1, CPAR2_800800, KIS1, CPAR2_603040, CPAR2_503940, ORF1, CPAR2_109470, HAT2, SEC22, CPAR2_802480, CPAR2_401840, CPAR2_108280, TIP20, CPAR2_600500, EGD2, QCR7, CPAR2_101660, CPAR2_106200, CPAR2_800610, CPAR2_701700, CPAR2_406770, CPAR2_807860,
CPAR2_801970, CPAR2_403770, CPAR2_212480, AAT21, CPAR2_213600, CPAR2_109610, NAG4, CPAR2_107030, CPAR2_401250, CPAR2_201690, CPAR2_104480, YHM1, CPAR2_805870, SMI1, CPAR2_106970, STR2, CPAR2_200810, GLK1, CPAR2_702950, CPAR2_302730, CPAR2_806900, CPAR2_405440, CPAR2_402600, CPAR2_108150, CPAR2_805240,
GPR1, CPAR2_103110, CPAR2_107480, CPAR2_212740, CPAR2_701470, CPAR2_406210, CPAR2_109390, CPAR2_401970, OFI1, CPAR2_804830, CPAR2_803860, CRK1, CPAR2_601680, RMT2, CPAR2_200440, CPAR2_210190, CPAR2_202810, IDP2, SAS10, CPAR2_211320, SFP1, CPAR2_801620, CPAR2_204730, CPAR2_110490, SUI1,
CPAR2_106060, CPAR2_405760, SYN8, CPAR2_503300, CPAR2_405920, TEL1, CTA1, CPAR2_206110, RLM1, CPAR2_602910, RPC31, SEN1, CPAR2_206770, CTF1, CPAR2_800010, CPAR2_404300, YPT1, FGR16, LPT1, CPAR2_404210, ADH2, CPAR2_502730, ALG2, CPAR2_405750, SER2,
CPAR2_802300, CPAR2_504040, CPAR2_207520, CPAR2_207510, TOS4, LAP41, CPAR2_800100, TKL1, CPAR2_201670, GDH3, CPAR2_204130, CPAR2_406680, CPAR2_502930, CPAR2_102340, CPAR2_700380, BUL1, CPAR2_601940, CPAR2_207870, MET6, CPAR2_503500, OPT6, CPAR2_700620, CPAR2_110170, CPAR2_106290, CPAR2_603220,
CPAR2_100260, CPAR2_108130, AAT1, CPAR2_402350, CPAR2_301880, CPAR2_102520, SPT20, MED16, IAH1, CPAR2_104100, CPAR2_807730, CPAR2_106580, CPAR2_703500, NMA111, OBPA, CPAR2_802230, CPAR2_600830, CPAR2_803030, CPAR2_210780, UTP15, CPAR2_210340, ALG5, CPAR2_302430, CPAR2_703780, CPAR2_214110,
ELA1, CPAR2_601650, CPAR2_406880, ASM3, CPAR2_300090, tD(GUC)1, ATP18, CPAR2_806070, UME1, CPAR2_109940, CPAR2_802120, STE4, tT(AGU)1, CPAR2_502560, NTG1, CPAR2_808140, SIS1, CPAR2_106540, CPAR2_100440, CPAR2_703280, HAS1, IPK1, YBN5, SPT3, RBR2,
CPAR2_602750, CPAR2_201640, CPAR2_500650, CPAR2_600850, CPAR2_601530, CPAR2_109770, CPAR2_501410, TRX2, AVT7, RAX2, COQ3, tP(UGG)2, FAA4, UME6, KAR5, TRY5, CPAR2_702100, CPAR2_201310, LYS143, CPAR2_205430, CPAR2_503430, CPAR2_208210, LYS12, CPAR2_107110, MRPL37,
tL(CAA)2, OGG1, CPAR2_203230, PDE2, nad4, CPAR2_704060, CPAR2_406810, CPAR2_212750, CPAR2_103220, COX7, CPAR2_208860, CPAR2_701990, HSP12, CCE1, ASH1, CPAR2_801710, CPAR2_101210, CPAR2_501230, CPAR2_401030, CPAR2_211730, CPAR2_110140, THI13, CPAR2_203870, CPAR2_213030, CPAR2_600150,
SEF2, CPAR2_101130, CPAR2_208350, CPAR2_207170, CPAR2_208470, CPAR2_206800, HFL1, FRP1, DAO1, CPAR2_302860, CPAR2_300280, CPAR2_108610, CPAR2_213820, YAF9, CPAR2_203500, RMP1, CPAR2_201210, CPAR2_300940, CPAR2_402030, CPAR2_208880, TIM10, CPAR2_502610, CPAR2_210790, CPAR2_302780, CPAR2_203090,
CPAR2_200750, PRP42, VPS11, CPAR2_502650, PIR32, CPAR2_406580, CPAR2_211530, CPAR2_302590, CPAR2_100930, PRC3, CPAR2_107470, CDA2, CPAR2_702640, CPAR2_406900, CPAR2_200020, CPAR2_703670, CPAR2_807200, CPAR2_703360, CPAR2_600380, CPAR2_603180, FAS2, CPAR2_800330, CPAR2_201320, ZCF20, CPAR2_301870,
VPS2, NOP5, CPAR2_207090, VPS23, HAL9, CPAR2_801270, CPAR2_301310, CPAR2_400890, CPAR2_300770, CPAR2_805140, ERG10, ASG1, CPAR2_209220, CPAR2_109300, CPAR2_503210, CPAR2_808270, KRE6, TFB3, CPAR2_700020, CPAR2_208830, CDC11, PUT1, tW(CCA)1, BRE1, tS(AGA)1,
RIM13, CPAR2_303990, CPAR2_808720, CPAR2_703570, CPAR2_104340, CPAR2_803380, CPAR2_407490, CPAR2_200350, BAS1, LYS1, UME7, CPAR2_800910, CPAR2_303380, CPAR2_703460.1, CPAR2_403640, CPAR2_805130, HSP78, CPAR2_405540, CPAR2_210370, MTM1, CPAR2_204130.1, CPAR2_805180, AGE2, CPAR2_202880, CHT4,
CPAR2_603430, CPAR2_200250, CPAR2_603330, CPAR2_407480, FGR10, ADE5,7, SPE3, CPAR2_209320, CPAR2_700150, FLC1, CPAR2_404120, CPAR2_106420, NRG1, LIP7, CPAR2_110090, CPAR2_400110, NGS1, CPAR2_807870, CPAR2_101300, tT(UGU)3mt, CPAR2_109380, PGA17, NMT1, CPAR2_700600, SAPP3,
CPAR2_501990, SOD6, CPAR2_212000, CPAR2_300600, SNG3, CPAR2_211850, CPAR2_206000, ZDS1, YAE1, CPAR2_203420, CPAR2_106870, VPS53, CPAR2_702870, CPAR2_701870, CPAR2_105410, SAS3, CUP2, ARG4, CPAR2_404920, CPAR2_803440, CPAR2_200260, CPAR2_808610, CPAR2_804585, FRE9, GSP1,
CPAR2_807020, UBC8, CPAR2_702650, CPAR2_104720, CPAR2_302560, MED21, CPAR2_800370, TOM7, MDH1, CCW14, CPAR2_401160, RPA34, CPAR2_500500, STP4, RNR1, tM(CAU)5mt, MCM1, PYC2, CPAR2_211500, CPAR2_104460, CPAR2_200520, CPAR2_402980, CPAR2_300760, UTP21, DUT1,
CPAR2_601790, CPAR2_403930, CPAR2_105470, CPAR2_210330, tG(GCC)2, CPAR2_400630, CPAR2_105710, PRD1, CPAR2_805890, CPAR2_805200, GZF3, CPAR2_207700, HBR1, CPAR2_402190, CPAR2_700900, UBP1, RIM2, CPAR2_802860, CPAR2_207770, CPAR2_103360, UGA2, CPAR2_503050, CPAR2_603120, CDC13, ERG7,
CPAR2_602700, CPAR2_201190, CKB1, CPAR2_100920, RAD52, RRP9, CPAR2_403960, TRY6, PGA58, CPAR2_602040, CPAR2_401200, CPAR2_406090, NMD3, NUP82, CPAR2_209040, LEU4, CPAR2_805270, CPAR2_209810, UGP1, ARG2, CPAR2_406080, CPAR2_404010, CPAR2_600910, CPAR2_500110, RPT1,
MPT5, GGA2, CPAR2_213150, CPAR2_802750, CPAR2_802580, tH(GUG)1, RCN1, YPD1, IPK2, THI20, CPAR2_213680, CPAR2_203800, ARO9, TRP99, CPAR2_702960, CPAR2_106850, CPAR2_102270, CPAR2_807630, CPAR2_400840, tR(UCU)2, CPAR2_101440, CPAR2_403730, ECM29, PRO3, CPAR2_109690,
CPAR2_212830, CPAR2_806560, SPO7, CPAR2_206430, CPAR2_808110, SET6, CPAR2_702360, ARC19, NOP14, MET1, CPAR2_805300, CPAR2_200900, CTP1, CPAR2_109050, CPAR2_807450, GPI19, tG(GCC)3, PUS4, SGT1, CPAR2_703860, CPAR2_501280, RAC1, CPAR2_503570, THS1, CPAR2_209720,
CPAR2_207440, CPAR2_501350, PRS1, CPAR2_700770, CPAR2_801790, CPAR2_210410, CPAR2_201930, CPAR2_104260, CPAR2_800070, SRO77, CPAR2_402650, CEM1, RAP1, CPAR2_806840, CPAR2_210320, CPAR2_106890, PGA27, CPAR2_203770, CPAR2_107750, tT(CGU)1, CPAR2_213220, NOP6, CPAR2_602930, CPAR2_802910, CPAR2_702920,
CPAR2_801930, CPAR2_804510, CPH2, COX11, tS(UGA)1, CPAR2_801310, CPAR2_502920, CPAR2_211870, CPAR2_406620, CPAR2_107800, CPAR2_405850, CPAR2_404500, CPAR2_102910, CPAR2_808840, CTA7, CPAR2_204340, CPAR2_700920, HOS1, CPAR2_807230, GPI13, CPAR2_601990, CPAR2_805460, TRM1, CPAR2_105230, CCS1,
FUN31, CPAR2_100350, IME2, CPAR2_501970, ECM25, NOP13, CPAR2_101110, CPAR2_401670, CPAR2_100890, NPT1, HAC1, CPAR2_103880, CCT7, CPAR2_503600, CPAR2_807240, tL(CAA)3, CPAR2_105990, CPAR2_501720, CPAR2_104970, tF(GAA)3, VTC3, USO1, CPAR2_401700, CPAR2_501530, CPAR2_404090,
CPAR2_403700, CPAR2_107350, CPAR2_802180, KRE5, CPAR2_703830, CPAR2_401850, ULP3, CPAR2_500680.1, CPAR2_801590, CPAR2_212500, CPAR2_204490, CPAR2_100160, RNR21, CPAR2_702370, CPAR2_808490, tV(AAC)4, HIS5, RIM8, NTF2, MSM1, HEM4, tS(GCU)1, TMA19, GLO2, CPAR2_603310,
CPAR2_209980, CPAR2_803220, SEC24, TNA1, RET2, CPAR2_401190, CapafMr01, CPAR2_302980, CPAR2_403410, CPAR2_101140, CPAR2_401830, CPAR2_105070, CPAR2_102400, CPAR2_601550, FOX3, CPAR2_800750, CPAR2_804450, CPAR2_211010, PPH3, CPAR2_303220, CPAR2_802260, AMN1, CPAR2_405880, CWH8, BRG1,
PGA54, CPAR2_202260, CPAR2_213830, CPAR2_702880, CPAR2_102330, CPAR2_301440, CPAR2_501510, MNN12, BMT7, RRN3, CPAR2_406690, CAF16, CPAR2_102360, CPAR2_204420, CPAR2_200820, CPAR2_403740, CCT6, CPAR2_701300, SET1, CPAR2_104640, CPAR2_105450, CPAR2_401340, LAP3, RIB5, CPAR2_210420,
FDH3, FUS1, MAK5, CPAR2_803620, AFT2, BMT3, CPAR2_201080, CPAR2_407160, CPAR2_104070, tT(UGU)2, CPAR2_806940, VPS24, PSP1, CPAR2_200970, CPAR2_203890, CPAR2_302010, SHM2, CPAR2_600770, SOF1, CPAR2_503400, ROD1, CPAR2_502430, CPAR2_103300, CPAR2_402890, SOU2,
MDM10, CPAR2_106570, XKS1, PLC2, RNH35, CPAR2_203310, BUD21, CPAR2_101510, FOX2, CPAR2_104730, STE13, CPAR2_213070, CPAR2_213950, CPAR2_209430, NAG1, EXO1, CPAR2_600080, ABZ1, CPAR2_210280, CPAR2_602970, CPAR2_603170, GCD6, CPAR2_701710, CPAR2_210680, YCK2,
CPAR2_206740, ERG3, CPAR2_807530, CPAR2_304340, FYV5, CPAR2_603300, CPAR2_103700, CPAR2_209050, CPAR2_207370, CPAR2_108180, CPAR2_805370, SLA2, RGA2, CPAR2_600860, BBC1, CPAR2_805530, CPAR2_404710, CPAR2_108100, CPAR2_104530, ASR1, CPAR2_503630, EXG2, CPAR2_503950, CPAR2_601560, CRC1,
CPAR2_502080, CPAR2_801480, WAR1, CPAR2_200530, tW(CCA)2, STB5, CYP5, CPAR2_600960, CPAR2_103140, CPAR2_804850, CPAR2_210980, KEM1, CPAR2_808470, CPAR2_211450, CPAR2_214000, RIB1, ELC1, tT(AGU)4, CPAR2_500220, CPAR2_400570, CPAR2_301780, DLD1, CPAR2_210660, CPAR2_500430, CPAR2_211990,
SUP35, LAP4, CPAR2_103100, CPAR2_303260, CPAR2_403200, CPAR2_107890, CPAR2_202890, CPAR2_601340, CPAR2_401570, FUN12, CPAR2_702300, CPAR2_214120, REV3, CPAR2_602270, CPAR2_407000, GDS1, MUC1, GUT1, CPAR2_100830, CPAR2_404680, GRP2, CPAR2_500260, CapafMp06.2, TIF, PHO23,
CTF5, CPAR2_501210, CPAR2_108200, CPAR2_105570, CPAR2_402660, HIS4, ZCF18, CPAR2_502420, SFL2, MUM2, AAT22, CPAR2_803980, ZCF13, CPAR2_107620, CPAR2_702500, CPAR2_207380, PGA39, CPAR2_805390, CPAR2_101520, CPAR2_203470, CPAR2_503670, CPAR2_300050, CPAR2_402830, TRM2, CPAR2_104195,
LEU42, RGS2, RIM101, PRP5, CPAR2_209610, CPAR2_501810, CPAR2_702220, MTS1, HSP21, CPAR2_210560, TIF5, CPAR2_702410, CPAR2_209500, 18S-rRNA, BUB3, ALS3, CPAR2_202530, ERG8, CPAR2_403150, CPAR2_203980, CPAR2_400540, CPAR2_102190, EGD1, CPAR2_100390, CPAR2_104170,
NOC2, PCL7, SSD1, CPAR2_204510, CPAR2_110020, CPAR2_702840, MAK21, CPAR2_200010, CPAR2_204000, SNX4, CPAR2_207970, GRE3, CPAR2_407010, CPAR2_101820, tN(GUU)2, CPAR2_405170, CPAR2_300670, CPAR2_801520, BAT22, ILV2, PGM2, CPAR2_203960, CPAR2_301200, CPAR2_804800, CPAR2_301790,
CPAR2_800660, CPAR2_301890, HOM3, CPAR2_805650, CPAR2_504210, GUK1, SRD1, CPAR2_805770, CPAR2_703270, CPAR2_602480, HSK3, CPAR2_601490, CPAR2_700360, CPAR2_208950, PSY2, CPAR2_201250, CPAR2_406890, ALK6, CPAR2_212660, SUT1, CPAR2_100660, CPAR2_101890, CPAR2_701040, STE24, ORC3,
CPAR2_106410, CPAR2_501845, CPAR2_303360, CPAR2_807210, CPAR2_703420, CPAR2_300880, CPAR2_210050, RER2, CPAR2_702970, CPAR2_801360, CPAR2_107050, ATP19, SCO1, tS(CGA)1, CPAR2_107360, CPAR2_211310, ISA1, YUH2, ZCF11, CPAR2_102200, CPAR2_302550, CPAR2_102620, SWR1, CPAR2_303050, PGA56,
CPAR2_303910, ECM15, CPAR2_101250, CPP1, CPAR2_209820, tV(AAC)2, CPAR2_109500, CPAR2_804340, CPAR2_500750, ZCF3, CPAR2_300300, MEA1, CPAR2_702060, OSM1, SMC6, UBP13, CPAR2_804520, CPAR2_102250, CPAR2_806110, CPAR2_303010, CPAR2_402860, PLC1, THI4, CPAR2_202700, CPAR2_403680,
CPAR2_108260, CPAR2_404750, CPAR2_108680, CRZ1, CRZ2, CPAR2_201950, CPAR2_406630, TOA2, PTC7, NCE103, CPAR2_203250, CPAR2_600390, CPAR2_800510, CPAR2_503840, CPAR2_700480, CPAR2_501880, LYS14, HXK2, PBS2, CPAR2_207260, CPAR2_602220, CPAR2_201620, ESP1, CPAR2_211170, CPAR2_212760,
CPAR2_102050, CPAR2_601500, RPP1, CPAR2_206850, ERG20, RIM15, CPAR2_807760, SIP5, CPAR2_102560, SLR1, TRP3, tR(ACG)3mt, CPAR2_105480, DFI1, NAG6, EXO70, CPAR2_800770, CPAR2_101560, MDS3, STE23, PCL5, CPAR2_808660, CPAR2_500960, BMT8, GSY1,
CPAR2_603060, CPAR2_203460, CPAR2_405260, CPAR2_208480, VRP1, CPAR2_102690, PUF3, CPAR2_502480, ASG7, CPAR2_403340, CPAR2_300140, ARO10, CPAR2_703050, AHR1, CPAR2_200180, CPAR2_407800, CYC1, GTR1, CPAR2_701440, PTP1, HOM6, RKI1, CPAR2_400740, CPAR2_100565, CUP9,
CPAR2_210760, CPAR2_803360, CPAR2_109750, RHR2, MET2, CPAR2_206630, tE(UUC)4, IFM3, CPAR2_802360, CPAR2_807140, CPAR2_202030, ECM22, CPAR2_401120, CPAR2_700850, CPAR2_300210, CPAR2_213140, TEF1, CPAR2_212490, CPAR2_103190, CPAR2_211280, CPAR2_702700, MIR1, tA(UGC)2, CPAR2_210400, CPAR2_108430,
GIR2, CPAR2_703460, PAM17, URA5, CPAR2_403360, CPAR2_809010, CPAR2_101490, USO5, CPAR2_201860, CPAR2_205730, BET2, CPAR2_103050, CPAR2_206910, NGG1, KRE1, CPAR2_207500, CPAR2_805570, CPAR2_102390, CPAR2_406590, CPAR2_210590, CPAR2_104800, CPAR2_103020, tY(GUA)4mt, CPAR2_600180, POP3,
PFK26, ADE4, CPAR2_800060, CPAR2_211700, CPAR2_501940, CPAR2_601290, ERG6, DAL1, CPAR2_300810, KAR3, CPAR2_703580, CPAR2_702690, FTR1, CPAR2_103520, CRL1, CPAR2_302960, CPAR2_213380, CPAR2_100020, CPAR2_700060, CTF8, CPAR2_101990, DEM1, CPAR2_200410, CPAR2_603790, CPAR2_405990
